Gene set: White-Sutton syndrome ORPHA:468678
Species: Homo sapiens
Database: Enrichr library Orphanet Augmented 2021
Set type: genes associated with a disease
Resource: http://www.orphadata.org/

Genes (101):
BCL9, KANSL1, KMT2A, SFSWAP, RBM33, SPEN, SETD5, ZKSCAN8, SRRM1, BPTF, RERE, TNRC6A, INTS3, ANKHD1, MLLT10, NPIPA1, CREBBP, TIAL1, KAT6B, HUWE1, FAM193A, DMTF1, ZC3H11A, PRRC2C, NCOA6,
PUM2, TRRAP, ARID1A, ARHGEF7, BAZ2A, PRRC2B, LENG8, R3HDM2, RPRD2, ATXN2, UBN2, ANKRD17, RBM26, FNBP4, CLASP1, SYNGAP1, FOXJ3, PHF12, ZNF318, MSI2, USP34, UBR4, YLPM1, EMSY, SRCAP,
SUGP2, RBM5, USP49, CBFA2T2, SRRM2, ASH1L, CHD6, KHDC4, UBR5, ZNF609, NPIPB5, PRPF8, OGT, SON, GTF2I, RFX7, TAF1, MARCHF6, ZNF445, SMG7, EP300, WNK1, GON4L, POU2F1, GATAD2B,
CEP95, LUC7L3, GPATCH8, ACIN1, ZNF587, SMARCC2, RBM25, KMT2D, EP400, SETDB1, DDX42, PNISR, WDR59, RBM6, NKTR, HECTD4, NCBP3, DDX17, POGZ, HERC2P9, POM121C, PHF21A, SMG1, ADNP, NR2C2,
CHD8
